Organism: Mus musculus
Source: Gene Ontology annotations
Aspect: biological process
Evidence codes: IEA electronic annotation; ISO sequence orthology; ISS sequence or structural similarity

Genes annotated directly (1):
- Parp9 (poly (ADP-ribose) polymerase family, member 9): involved in, ISS; IEA; ISO

Further genes annotated to more specific terms (14):
Pparg, Parp14, Hpx, Ptpn2, Arg1, Irgm2, Irgm1, Txk, Cdc37, Med1, Dnaja3, Nlrc5, Otop1, Igtp

GO term: regulation of response to type II interferon
Any process that modulates the rate, frequency or extent of a response to type II interferon (interferon-gamma). Response to interferon gamma is a change in state or activity of a cell or an organism (in terms of movement, secretion, enzyme production, gene expression, etc.) as a result of an interferon-gamma stimulus.
Identifier: GO:0060330
Synonyms: regulation of response to immune interferon; regulation of response to type II IFN
Parent terms: is a regulation of innate immune response; is a regulation of response to cytokine stimulus
Regulates: regulates response to type II interferon
Child terms with annotated genes: negative regulation of response to type II interferon (6); positive regulation of response to type II interferon (8); regulation of type II interferon-mediated signaling pathway (15)
